# increased osteoblast cell number

Organism: Mus musculus (genes given as human orthologs)
Source: Harmonizome dataset MPO Gene-Phenotype Associations
Set type: phenotype
Association: gene-phenotype associations from phenotyping studies of knockout mice
Measurement: association by various assays depending on phenotype

greater than average number of skeletogenic cells that secrete osteoid, are capable of producing mineralized (hydroxyapatite) matrix, are located adjacent to or within osteoid tissue, and arise from the transformation of a preosteoblast cell (Mammalian Phenotype Ontology, MP_0004988)

Genes (28):
FGFR2, HTR1B, IL6ST, IRAK3, PPARG, PTHLH, ADIPOQ, ESR2, IRS1, INPP4B, VDR, NXN, EBF1, ESRRA, FGFR1, TOB1, CLCN7, IDUA, PER1, CNN1, HIVEP3, NPR3, NFE2, TNF, KLF10,
SH3BP2, GATA1, BMAL1

Link: http://www.informatics.jax.org/searches/Phat.cgi?id=MP:0004988
